# Medication insulin product 20003 1140883066

Organism: Homo sapiens
Source: Enrichr library UK Biobank GWAS v1
Set type: genes mapped to variants associated with a trait
Resource: https://www.ukbiobank.ac.uk/tag/gwas/

Genes (30):
INS, TH, PDSS2, TDRP, FGGY, MAS1L, OR12D3, H2BC11, ZNF184, ZNF322, LINC02912, ZKSCAN4, H2BW2, TNXB, TRIM10, GPR174, H2BC5, FMR1NB, PRRT1, BTN3A2, IER3, TRIM27, PTPN22, MICA, C2,
RSBN1, HLA-DQB1, PRRC2A, TCF7L2, ZBTB9
